Organism: Homo sapiens
Source: ChEA3 tissue library, fibroblast
Content: genes co-expressed with the factor in samples of this tissue

Co-expressed genes (300):
SERPINA10, OPRD1, AC016712.1, CATSPER2, LHFPL5, PRRG4, SACK1F, FAM227A, C2orf81, AC110926.4, RP11-749H20.3, NOS2P3, ZC3H12D, RP11-307A17.2, RNF125, CFAP97D1, CCDC198, NOS1, PLA2G2D, ATCAY, CATSPERG, ABHD1, TCF23, CEACAM22P, IKZF3,
MPV17L, CLEC7A, STMND1, ZNF681, SLC13A5, ZNF345, ZNF169, YWHAQP5, RNFT2, RP5-1000K24.2, ZNF793, RP1L1, SPATA6L, VAV1, LPO, EFCAB6, ZFP14, PCDH11X, ATP1A4, CTD-2554C21.2, XRCC2, HELB, HAP1, DGKB, CORO2A,
FCRL2, GTF2IP7, FAM221A, AC105339.1, PLIN5, BSND, CYP1A2, BICDL1, PBOV1, TOR1AIP2, ZNF431, CCL22, SH2D6, AC156455.2, ZNF674, CRIPTO3, HYAL4, ANKRD45, ABCA13, IYD, ONECUT3, LRRD1, FAM47E, TTC22, CCDC88B,
CIMIP5, ADGRG2, MRLN, SCN11A, HOGA1, CRTAM, LINC02210, ZNF724, IL12RB1, FAM74A4, MYCBPAP, CTCFL, DCDC1, CYP46A1, SLIRP-OT1, GNG4, MSANTD1, PRAM1, ACBD7, RPL23, TAS2R4, PTCHD1, DNAAF1, CNBD2, ASB11,
AGXT, PCDHA10, ANKLE1, PTPN7, ACAP1, CFAP107, KCNG4, CSNK1A1, RP11-339B9.1, SPN, CREG2, LSM12, RP11-382D8.5, C4BPB, FER1L5, VWC2, MDS2, CR1, ZNF665, PDE6A, TMEM105, CHST6, TNFSF14, RP11-480I12.9, NCMAP,
GGT6, ZNF850, MYO1F, SIDT1, CCDC122, SFTPB, SYNE4, NLRP12, PTBP2, C12orf76, RP11-583F2.1, CDC20B, ARHGAP8, RASSF6, ZNF716, MDM4, VWA5B1, DTWD2, CFAP69, EYS, RIMS2, MPIG6B, TCERG1L, TERB1, WFDC8,
NYAP2, PTPN3, TTYH1, CA5A, CFAP221, PCDHGA8, ZBTB3, ART3, ZNF714, RP11-74M13.4, TRAPPC3L, OCLN, EXOC3L2, IAPP, SGSM1, CAPZA1, ZNF843, RPS6P20, PIGR, SLFN12L, POTEC, SMIM5, ZNF620, AC005154.7, RAB3IP,
TMEM169, ZNG1A, ZNF788P, SV2C, BDH1, ARL11, ZNF283, KANK3, SHE, SLC14A2, ZNF876P, AARD, PDILT, ZNF675, CIROZ, HDIP1, FAM153B, FUT9, ZNF8, HINFP, GPR82, KIR3DX1, MYLK3, PRSS40A, RP11-484L7.2,
AC009967.3, ZNF713, EPB41L4A, PLEKHD1, RPS6KA5, ATP6V0D2, TMEM33, VSIG1, FUT6, FBXW10, AP002962.1, HCAR1, RP11-176H8.1, B3GAT1, CSF3R, THUMPD1, ACOT11, RP11-551L14.4, HAMP, TRPM6, CTC-281F24.3, FBXW12, RP11-454F8.2, SLC16A12, SLC19A3,
ANXA13, CDH17, RP11-153M7.3, ZNF677, ZNF814, MTCO1P25, NR1I3, CTD-2311M21.2, TBL1XR1, AEBP2, AL353898.1, FRMPD1, FAM161A, MZB1, TNFRSF9, VENTXP4, TMC2, MCF2L2, SLC26A8, COX18, SLC30A2, XKR5, CTD-2542C24.2, APOC1P1, TMEM170A,
LDHAL6CP, GRAMD4P3, ZNF121, WNT9B, PINLYP, TPH2, PLEKHH2, RP11-809N15.3, RP11-362F19.2, RP11-402K9.1, ESR2, BNIP3P37, LILRB1, MEFV, LRIG2, ARHGAP15, ZNF519, ASPA, FCAR, RP11-586D19.1, ATP10B, AGBL4, RP11-231P20.2, PRR19, CFAP92,
CGAS, POU2AF1, TMEM239, CD22, NIBAN3, RP11-566K19.12, BCL2L14, CYP3A43, SEC14L4, FRRS1L, DUXAP7, FBXO24, CTB-134H23.3, RP11-270M14.1, PUS10, PCDHA4, UGT1A1, CYTH4, CHP1, ARHGEF39, KCNJ5, KLRD1, GLB1L3, SDR42E1, ZNF785

Transcription factor: ZNF486 (zinc finger protein 486)
